TBC1D3 (Homo sapiens): relations recorded in curated interaction databases

TBC1D3 interacts with ATF2 (BIND) [PMID 15546613]; BCL6 (BIND) [PMID 15531890, 15577913]; CDC42 (HPRD) [PMID 12612085]; CLIC3 (BioGRID) [PMID 32296183]; CTNNB1 (BIND) [PMID 15304487]; CUL7 (BioGRID) [PMID 23029530]; E2F1 (BIND) [PMID 10766737, 11799066, 11799067]; E2F2 (BIND) [PMID 10766737]; E2F3 (BIND) [PMID 10766737]; E2F4 (BIND) [PMID 10766737, 11799066, 11799067, 15525513, 15782160]; ESR1 (BIND) [PMID 15304487]; ETS2 (BIND) [PMID 12637547]; FBXW8 (BioGRID) [PMID 23029530]; GGA3 (BioGRID) [PMID 18199687]; JUN (BIND) [PMID 15546613]; MBD2 (BIND) [PMID 14633992]; NCOA3 (BIND) [PMID 15788656]; NCOR1 (BIND) [PMID 15531890, 15788656]; NCOR2 (BIND) [PMID 15531890]; PPP2R5C (BioGRID) [PMID 22348058]; RAB5A (HPRD) [PMID 12612085]; RBL2 (BIND) [PMID 10766737, 15525513, 15861133]; SRC (BIND) [PMID 15788656]; TAF1 (BIND) [PMID 15988478]; TBC1D3F (IntAct/BioGRID) [PMID 26186194, 28514442].
TBC1D3 interacts with TUBA1A (BioGRID) [PMID 24714105]; TUBB (BioGRID) [PMID 24714105]; WDR83 (IntAct/BioGRID) [PMID 26186194, 28514442]; YWHAE (IntAct) [PMID 20936779]; ZRANB1 (BioGRID) [PMID 32296183].